# maintenance of gastrointestinal epithelium

Organism: Homo sapiens
Source: Harmonizome dataset GO Biological Process Annotations
Set type: biological process
Association: gene-biological process associations from curated gene annotations
Measurement: association by literature curation

Protection of epithelial surfaces of the gastrointestinal tract from proteolytic and caustic digestive agents. (Gene Ontology, GO_0030277)

Genes (15):
MUC13 MUC2 MUC4 MUC6 NOD2 PBLD RBP4 SERPINA3 SOX9 STRAP TFF1 TLR4 TLR9 VSIG1 ZNF830

Link: http://amigo.geneontology.org/amigo/term/GO:0030277
